Organism: Homo sapiens
Source: Enrichr library ARCHS4 TFs Coexp
Set type: genes whose expression correlates most with the named gene across public RNA-seq samples
Resource: http://amp.pharm.mssm.edu/archs4

Genes (298):
MSH2, GPX8, MB21D2, SKIL, TLE1, HSPE1, CDC25A, RBM41, PSMA2P1, NANOG, PBDC1, MPDZ, AC037459.4, CKS1B, EXOC3L2, REM1, TRIM60, CCNB1, GPER1, KCNN2, NOX1, GPATCH4, ARHGAP42, ITGA1, CWC27,
UBE2N, KLHL23, PDGFRL, ACVR2B, SARNP, PAICS, TCEAL9, SELENOW, HSPD1, TJP1, RASL12, ZNF532, NASP, VANGL2, LRRN1, MTA3, POT1, FOXH1, MIS18A, WNT8B, G3BP1, POMP, CCDC3, SRFBP1, C11orf96,
MT-ATP8, TRGV5P, SINHCAF, CTPS1, CRIPTO3, PLXDC1, HEYL, NUDT15, NIN, RGS5, SMC3, AC013470.8, ANOS1, TCF7L1, TRIM6, AASS, CACHD1, CNN2P1, SMC6, JADE1, VASH2, DAQB-143M3.10, PPT2-EGFL8, NLGN4X, SLC7A3,
TUBAP2, ZNF649, MTCO3P12, EMX1, CRIPTO, RBFOX2, LAMC3, MT-CO2, ZEB1, HSD17B4, ITGA6, MMP16, DNMT3A, NAA15, ALG9, ZBTB39, HIPK4, RPS6P2, GMNN, NUTF2P2, SNRPD1, MFAP1, CYB5R2, PAICSP4, DIP2C,
ULBP1, POLR2D, UGP2, ANKRD18CP, ITIH5, VSIG10, EXTL2, DPPA2, SNRPGP14, RTRAF, SEMA5A, IKZF4, TOB2, CECR2, KNOP1, CH17-472G23.4, YES1, XXBAC-BCX105D18.9, UACA, PCDH18, PARD3, QKI, CYP2S1, RBMS2, ZNF732,
ZNF738, ING1, SNRPB2, ABHD12B, PRICKLE1, MTCO2P12, HES1, NR6A1, PHLPP1, RP11-240B13.2, RBPMS, HSBP1, MEGF10, LAMTOR5, SIX1, APOLD1, VRTN, USP44, NDUFB5, SCML1, STK24P1, RP11-69M1.3, COL21A1, SNRPN, PDE8A,
AAMDC, MAD2L1, PTCHD1, SNAI2, KIAA0408, TNMD, EIF1AX, BAMBI, CKS2, SNRPF, ZNF569, GUCY1A2, ID4, RPL39L, SEPHS1, RP11-349N19.2, RP11-57K17.1, ADAMTS18, CTC-281F24.2, KDR, SPPL3, EDNRA, HIGD1B, TRIM71, WWTR1,
SALL4, ITGB1BP2, TMEM97, CPSF3, FZD7, RPL14P3, ERVMER34-1, SLC39A10, F8A2, ANGPT2, ZFP42, TOMM20L, PTPRG, RP11-12A20.4, MPHOSPH10, NPM1, COX4I2, POLR1F, DPPA4, BRIX1, DIPK2A, PRDM14, BCHE, GOLGA2P2Y, PRKG1,
PHC1, BEX3, C13orf42, RASL11B, ZNF251, PALD1, NSMCE3, TCEAL8, PSMA4, MAP2K6, SEMA6A, SUMO2P1, SFRP2, FLT1, MIR9-1HG, HELLS, KCNJ8, MOCS1, FABP5, NAB1, DNMT3B, RMI2, HIP1, HEY1, QSER1,
MYH10, SLC16A1, ZNF814, H2AZ1, DNAJB4, RBBP7, HSPA8P16, NOSTRIN, TET1, AIFM1, LSM12, ADGRF2P, HEXIM1, HHAT, CHST2, RP11-1084A12.1, EMC2, RBPMS2, STARD13, BCCIP, MTUS1, PSAT1, POLR3G, CFAP20, CRYGEP,
LHFPL6, NDUFA12, CTBP2, RP4-613B23.5, GTF2A1, FERMT2, PAK1IP1, GINS2, MEIS3P1, GJC1, SUMO2P10, L1TD1, FOXL2, RIF1, SNRNP48, CALD1, LDHB, COX7A1, CNOT9, TTL, TSPAN6, PANK1, PSMB5, TIMP4, OR7E47P,
RP11-182J1.14, MYOZ3, MYL3, NOTCH3, TFPI, RO60, RPL23AP59, TERF1, TMEM252, FOXF2, ENTREP1, FOXD3, RAN, JUN, SALL3, NMRK2, MUSTN1, CNMD, HHLA1, NCALD, MRPS26, KCTD15, ATP1A2

Gene list: HEY2 human tf ARCHS4 coexpression
